dolichyl-phosphate beta-glucosyltransferase activity
Bos taurus, Gene Ontology annotations

Catalysis of the reaction: UDP-glucose + dolichyl phosphate = UDP + dolichyl beta-D-glucosyl phosphate.

Identifier: GO:0004581
Parent terms: is a UDP-glucosyltransferase activity
Aspect: molecular function
Evidence codes: IEA electronic annotation

Genes annotated directly (1):
- ALG5 (ALG5 dolichyl-phosphate beta-glucosyltransferase): enables, IEA
